GO term: mitochondrial protein catabolic process
Species: Saccharomyces cerevisiae S288C
Database: Gene Ontology annotations
Description: The chemical reactions and pathways resulting in the breakdown of a mitochondrial protein. This process is necessary to maintain the healthy state of mitochondria and is thought to occur via the induction of an intramitochondrial lysosome-like organelle that acts to eliminate the damaged oxidised mitochondrial proteins without destroying the mitochondrial structure.
Identifier: GO:0035694
Synonyms: catabolism of mitochondrial protein; degradation of damaged mitochondrial protein
Parent terms: is a protein catabolic process; part of mitochondrion organization
Aspect: biological process
Evidence codes: IMP mutant phenotype

Genes annotated directly (1):
- OMA1 (metalloendopeptidase): involved in, IMP PMID:22219186; IMP PMID:27325672
